Compound: PD242903
Species: Homo sapiens
Database: Probes & Drugs

Targets (8):
- CLK2 (CDC like kinase 2): biochemical pActivity 6.15
- CSF1R (colony stimulating factor 1 receptor): biochemical pActivity 6.5
- FLT3 (fms related receptor tyrosine kinase 3): biochemical pActivity 6.96
- GAK (cyclin G associated kinase): biochemical pActivity 8.08
- KIT (KIT proto-oncogene, receptor tyrosine kinase): biochemical pActivity 7.54
- MAP2K5 (mitogen-activated protein kinase kinase 5): biochemical pActivity 6.82
- PDGFRA (platelet derived growth factor receptor alpha): biochemical pActivity 6.66
- PDGFRB (platelet derived growth factor receptor beta): biochemical pActivity 7.16
